Transcription factor: HSF1 (heat shock transcription factor 1)
Species: Homo sapiens
Database: ChEA3 tissue library, innate immunity
Content: genes co-expressed with the factor in samples of this tissue

Co-expressed genes (300):
HGS, MED15, ZNF787, ARHGDIA, TMEM259, FBXL6, PPP1R35, EFHD2, RALY, DUS1L, EML3, ADRM1, ZNF668, ZNF598, STXBP2, NAA60, KXD1, PRR14, DHX34, ZNF865, IKBKG, REXO1, RPUSD1, HDAC10, SLC52A2,
SPNS1, R3HDM4, UBALD1, KLF16, ARAF, SCAF1, MAP3K11, PPP4C, SIRT6, NOC4L, PPP1R12C, SHARPIN, RANBP3, VAC14, DNAJB12, GMIP, SPI1, PUS1, CDC37, ZBTB45, CAPN10, MMP24OS, LMF2, MRPS2, CAPN15,
MAP2K7, CPTP, RHOT2, AP5Z1, INTS11, MAF1, FIZ1, TRIM11, RNF126, RNASEK, TSC22D4, PRCC, DPP7, UBE2J2, WBP2, E4F1, NR1H2, COPE, CSNK2B, TMUB1, EIF3G, LTBR, NACC1, GAK, FERMT3,
CTDP1, ZNF580, RAB1B, SLC66A2, MROH1, BOP1, BCKDK, ZNF513, SLC10A3, CHKB, URM1, UBE2I, FBRS, THOC6, AUP1, SLC75A1, POLR2E, ANAPC2, PPAN, E2F4, EME2, SDF4, PPRC1, DGAT1, EIF2B4,
ORAI1, PNKP, RHBDD3, SSNA1, SCYL1, SF3A2, TRMT2A, ZBTB48, BCL7B, MSRA, CRTC2, MRPL38, SGTA, RBM42, GLI4, ATAD3B, DCAF15, ADAT3, LRFN4, BET1L, ZNF335, ZNF628, RRP1, DPM2, NFKBIB,
ATG4B, CORO7, TNFRSF14, INF2, DDX56, EMD, BIN3, NPLOC4, ZNF282, BAX, WASHC1, NADSYN1, UBA52, HPS1, SH3BP2, LPAR2, NPRL3, OTUD5, CA5BP1, JMJD8, DNAJC30, S100A11, CAPNS1, PRR22, PHRF1,
ZGPAT, MRPL4, RHOG, ASPSCR1, PCNX3, IRF2BP1, RPS6KB2, TJAP1, ZBTB7A, FBXW5, GNB2, TMEM250, LRCH4, ASCC2, CCNQ, POLL, SYMPK, FASTKD4, GFER, APBA3, CARD19, BBLN, XAB2, CTU1, SLC39A13,
PNPLA2, CLASRP, MBD3, MRPL2, PUF60, TBL3, ZNF526, CLCN7, CFAP410, PWWP2B, DDX54, RNPEPL1, ATP6V0C, NELFB, FOSL1, MUS81, TEPSIN, MCRIP2, DOHH, C1orf159, ZYX, TGFB1, INPP1, TMEM214, UBE2M,
MAP1S, TRMT1, CHFR, SACK1H, RAD23A, MEPCE, AGAP6, TOR4A, TFEB, MOGS, RPL8, DOT1L, SLX9, PUSL1, SCAND1, PRR13, RFNG, TMEM222, CCM2, HPS6, SART1, MAFK, MYPOP, EIF3D, FXYD5,
SACK1G, DNTTIP1, ARFGAP1, CHMP6, CXXC1, PMPCA, SYVN1, GPSM3, PRELID1, UBALD2, B3GAT3, ATP13A1, C11orf68, IRAK1, DAZAP1, TPRA1, RPL27, EGLN2, RAB4B, ESRRA, RING1, ABTB1, ATG4D, GGA1, MAP2K2,
MT-CO2, EMP3, MPDU1, CISD3, GNPTG, SMG5, PLEKHM1, GTPBP6, NDOR1, KIAA2013, KEAP1, DXO, FBRSL1, FO538757.1, TOR2A, CLN3, WASH2P, RFX1, WASH7P, AKIRIN2, SUPT6H, TBC1D10B, CCDC124, TAF10, TRMT61A,
SIRT7, LY6G5B, INO80E, PTRH2, PGP, VPS18, BTBD6, ZFYVE28, WASH3P, PSMD8, IMPDH1, TAF6L, ARHGEF1, TRAPPC14, ICOSLG, IRF5, KLHL17, RILP, PTRH1, MOB3A, CFL1, POLR3H, GPAA1, FASTK, HPCAL1
